Transcription factor: APEX1 (apurinic/apyrimidinic endodeoxyribonuclease 1)
Species: Homo sapiens
Database: TransmiR v3, literature

Activated microRNAs (2):
- hsa-mir-133b: PMID 25728837
- hsa-mir-125b-2: PMID 25728837
